# Recurrent mandibular subluxations

Organism: Homo sapiens
Source: Human Phenotype Ontology gene annotations

Recurrent partial dislocations of the mandible.

Genes with this phenotype in their diseases (1):
- ADAMTS2 (ADAM metallopeptidase with thrombospondin type 1 motif 2): Ehlers-Danlos syndrome, dermatosparaxis type (OMIM:225410)

Identifier: HP:0005332
Parent terms: is a Abnormal mandible morphology; is a Joint subluxation
